# mitochondrial alpha-ketoglutarate dehydrogenase complex (GO:0005947)

Organism: Homo sapiens
Source: miEAA, GO Annotations indirect mature

microRNAs (116):
- hsa-miR-3184-3p
- hsa-miR-1911-3p
- hsa-miR-124-3p
- hsa-miR-3652
- hsa-miR-511-3p
- hsa-miR-223-5p
- hsa-miR-10a-5p
- hsa-miR-29c-3p
- hsa-miR-215-5p
- hsa-miR-3176
- hsa-miR-329-3p
- hsa-miR-3650
- hsa-miR-6720-3p
- hsa-miR-3926
- hsa-miR-6835-5p
- hsa-miR-4797-5p
- hsa-miR-4722-5p
- hsa-miR-8485
- hsa-miR-5011-5p
- hsa-miR-3976
- hsa-miR-3929
- hsa-miR-615-3p
- hsa-miR-548s
- hsa-miR-6086
- hsa-miR-4455
- hsa-miR-7160-5p
- hsa-miR-99a-5p
- hsa-miR-603
- hsa-miR-6803-5p
- hsa-miR-6849-3p
- hsa-miR-5698
- hsa-miR-4770
- hsa-miR-374a-5p
- hsa-miR-4430
- hsa-miR-92a-3p
- hsa-miR-192-5p
- hsa-miR-32-5p
- hsa-miR-4435
- hsa-miR-588
- hsa-miR-378a-5p
- hsa-miR-4639-3p
- hsa-miR-6752-5p
- hsa-miR-377-5p
- hsa-miR-16-5p
- hsa-miR-564
- hsa-miR-4733-3p
- hsa-miR-215-3p
- hsa-miR-3664-5p
- hsa-miR-3190-5p
- hsa-miR-6790-3p
- hsa-miR-125b-5p
- hsa-miR-6867-5p
- hsa-miR-574-5p
- hsa-miR-6794-3p
- hsa-miR-6807-5p
- hsa-miR-4735-5p
- hsa-miR-5691
- hsa-miR-655-5p
- hsa-miR-5007-5p
- hsa-miR-92b-3p
- hsa-miR-6088
- hsa-miR-940
- hsa-miR-4684-5p
- hsa-miR-6842-5p
- hsa-miR-3675-3p
- hsa-miR-4705
- hsa-miR-431-5p
- hsa-miR-500b-3p
- hsa-miR-7110-5p
- hsa-miR-5197-5p
- hsa-miR-1-3p
- hsa-miR-4755-3p
- hsa-miR-3941
- hsa-miR-665
- hsa-miR-3135b
- hsa-miR-485-5p
- hsa-miR-6746-5p
- hsa-miR-193b-3p
- hsa-miR-4478
- hsa-miR-6499-3p
- hsa-miR-1279
- hsa-miR-362-3p
- hsa-miR-6879-3p
- hsa-miR-6893-5p
- hsa-miR-3194-3p
- hsa-miR-3922-3p
- hsa-miR-324-5p
- hsa-miR-143-3p
- hsa-miR-190a-3p
- hsa-miR-103a-3p
- hsa-miR-5690
- hsa-miR-3126-3p
- hsa-miR-1304-3p
- hsa-miR-4789-5p
- hsa-miR-4649-3p
- hsa-miR-6773-3p
- hsa-miR-7-5p
- hsa-miR-6808-5p
- hsa-miR-891a-3p
- hsa-miR-7977
- hsa-miR-1827
- hsa-miR-6751-5p
- hsa-miR-4768-3p
- hsa-miR-6805-3p
- hsa-miR-183-5p
- hsa-miR-143-5p
- hsa-miR-6884-5p
- hsa-miR-122-5p
- hsa-miR-6821-3p
- hsa-miR-6771-5p
- hsa-miR-924
- hsa-miR-504-3p
- hsa-miR-3187-3p
- hsa-miR-6747-5p
- hsa-miR-197-3p
- hsa-miR-6771-3p
